Organism: Homo sapiens
Source: Enrichr library Rummagene signatures
Set type: gene sets mined from supplementary tables of open-access papers
Resource: https://rummagene.com/

Labelled up (28):
ACO2, ACTN2, AMPD1, ATP5F1B, BHLHE41, CAV1, CAV2, CKMT2, ENO3, ENPEP, GOT1, GPD1, HADHA, IDH3A, ITGA2B, MYH2, MYH7, MYL11, NDUFB9, NOTCH4, PGAM2, PLN, PPP1R3C, RPS20, RYR1,
SEMA6C, SLC2A4, TUBA4A

Set: PMC3102668-pone.0019774.s021.xls-LT5 Vs LT4-up Regulation-Human Gene
Study: PMC3102668
